NF1
Homo sapiens, Harmonizome dataset Pathway Commons Protein-Protein Interactions

neurofibromin 1. This gene product appears to function as a negative regulator of the ras signal transduction pathway. Mutations in this gene have been linked to neurofibromatosis type 1, juvenile myelomonocytic leukemia and Watson syndrome. The mRNA for this gene is subject to RNA editing (CGA>UGA->Arg1306Term) resulting in premature translation termination. Alternatively spliced transcript variants encoding different isoforms have also been described for this gene. [provided by RefSeq, Jul 2008] (NCBI Entrez Gene Database, 4763)

Link: http://www.ncbi.nlm.nih.gov/gene/4763
Set type: interacting protein
Association: protein-protein associations from low-throughput or high-throughput protein-protein interaction data
Measurement: association by data aggregation

Genes (1081):
ABCF1, ABCF3, ABI1, ABLIM1, ABR, ACAP2, ACSF2, ACTB, ACTL6A, ACTR1A, ACTR2, ADNP, ADRM1, AFG2A, AGAP3, AGK, AHNAK, AKAP8, AKT1, AKT2, AKT3, AMPD2, ANAPC1, ANAPC2, ANAPC7,
ANKFY1, ANLN, ANXA11, ANXA6, ANXA7, ANXA9, AP1B1, AP1S1, AP2A1, AP2A2, AP2B1, AP2M1, AP3B1, AP3D1, AP3M1, AP3S1, APP, APPL2, ARAF, ARAP3, ARCN1, ARF6, ARFGEF1, ARFGEF2, ARFIP1,
ARFRP1, ARGLU1, ARHGAP1, ARHGAP17, ARHGAP18, ARHGAP8, ARHGEF1, ARHGEF10L, ARHGEF2, ARHGEF26, ARID1A, ARL15, ARL2, ARL5A, ARL6IP1, ARL8B, ATG3, ATP6V0C, ATP6V1A, ATP6V1B2, ATP6V1C2, ATP6V1D, ATP6V1E1, ATP6V1H, ATR,
AURKB, BAD, BAIAP2, BAZ1A, BCAP31, BCAS2, BCLAF1, BID, BIN1, BLOC1S1, BLOC1S2, BLOC1S4, BLTP3B, BNIP1, BRAF, BRD2, BRD4, BRD7, BRD8, BTAF1, BUB1, BUB1B, BUB3, BZW1, CAB39,
CALM1, CALR, CAMKK1, CAPG, CAPZA1, CARD10, CASK, CAV1, CBL, CCDC47, CCDC6, CCNB1, CCT2, CCT3, CCT4, CCT5, CCT6A, CCT7, CCT8, CDC16, CDC20, CDC23, CDC25C, CDC27, CDC42,
CDC42BPB, CDC42BPG, CDC42EP1, CDC42SE2, CDC5L, CDC73, CDIPT, CDK1, CDK11A, CDK16, CDK17, CDK18, CDK5, CDK9, CDKN2AIP, CEP170, CEP170B, CHD1L, CHD8, CHEK1, CHERP, CHMP6, CHP1, CIB1, CISD2,
CKAP5, CLASP1, CLASP2, CLCN7, CLINT1, CLN5, CLPB, CLTA, CNOT1, CNOT10, CNOT12, CNOT3, COG3, COG4, COG5, COPA, COPB1, COPB2, COPE, COPG1, COPG2, COPS5, COPZ1, CPLX1, CPSF2,
CPSF3, CPSF7, CRTC2, CRTC3, CSE1L, CSNK1D, CSNK2A2, CSTF3, CTNNA1, CTNND1, CTSA, CUL1, CUX1, CWC15, CYFIP2, CYLD, DCTN2, DDB1, DDX17, DDX19A, DDX19B, DDX39A, DDX39B, DDX3X, DDX41,
DDX42, DDX47, DDX5, DDX6, DENND1A, DENND4A, DENND4C, DEPDC7, DGKQ, DIAPH1, DIDO1, DMAP1, DMTN, DMXL2, DNAJA1, DNAJC7, DNM1L, DNM2, DOCK1, DOCK11, DOCK5, DOCK8, DOP1B, DRG1, DSP,
DTNBP1, DTYMK, DUSP3, DYNC1H1, DYNC1I2, DYNC1LI1, DYNC1LI2, DYNLL1, DYNLRB1, ECSIT, ECT2, EDC3, EDC4, EEF1A1, EFTUD2, EGFR, EHD1, EHD4, EHMT1, EIF2B4, EIF2D, EIF2S3, EIF3B, EIF3G, EIF3I,
EIF4A1, EIF4A2, EIF4A3, EIF4E2, EIF4G2, EIF5B, ELAVL1, ELF2, ELMO3, ELP1, ENAH, EPB41L2, EPB41L3, EPB41L5, EPHB2, EPPK1, EPS8L2, ERAL1, ERBB3, ERBIN, ERC1, ERCC1, ERCC6L, ERGIC1, ERGIC2,
ERLIN2, ETF1, ETV6, EWSR1, EXO1, EXOC1, EXOC2, EXOC3, EXOC4, EXOC5, EXOC6, EXOC7, EXOC8, EXOSC10, EXPH5, FAF1, FANCD2, FANCI, FASN, FEN1, FERMT1, FGD3, FGD4, FHOD1, FIG4,
FLII, FNBP1L, FOXO3, FUS, GADD45GIP1, GALC, GAPDH, GAPVD1, GARRE1, GATAD2A, GBA1, GBF1, GCN1, GDI2, GEMIN4, GEMIN6, GIGYF1, GIGYF2, GM2A, GMPS, GNA11, GNAQ, GNAS, GNB3, GOLGA7,
GOLGB1, GOLIM4, GOLPH3, GOLPH3L, GOLT1B, GOPC, GOSR1, GOSR2, GPRC5A, GPS2, GRIN1, GRIN2D, GRIP1, GRTP1, GSDME, GSK3B, GTF2I, GTF3C2, GTF3C5, GTPBP1, GULP1, HAUS1, HAUS3, HAUS7, HAX1,
HBS1L, HDAC1, HDAC2, HDAC4, HDAC5, HDAC7, HDLBP, HELLS, HGS, HIC2, HIP1, HIP1R, HIRA, HLA-B, HLTF, HNRNPA2B1, HNRNPC, HNRNPF, HNRNPH1, HNRNPK, HNRNPM, HNRNPU, HOOK1, HOOK2, HRAS,
HSP90AA1, HSP90AB1, HSP90B1, HSPA12A, HSPA5, HSPA6, HSPA8, HSPB1, HSPD1, HTT, HUWE1, ILF2, ILK, INTS1, INTS3, INTS6, INTS8, IPO5, IPO7, IPO9, IQGAP1, IRAK1, IRAK2, IRAK4, IRF9,
IRS2, IRS4, IST1, ITPK1, JAK1, KANSL1, KDM1A, KHDRBS1, KIAA0930, KIAA1671, KIF11, KIF1B, KIF1C, KIF21A, KIF2C, KIF4A, KIF5B, KIF6, KLC1, KLC2, KLC4, KNL1, KNTC1, KPNA2, KPNB1,
KSR1, LAMP1, LAMP2, LAMTOR3, LANCL1, LARP1, LAS1L, LEMD3, LENG9, LIMA1, LIMS1, LIN7C, LMNA, LMO7, LRBA, LRRC1, LRRC40, LRWD1, LSG1, LTN1, LUZP1, LYN, MACF1, MAD1L1, MAD2L1,
MAGEE2, MAP1S, MAP2K1, MAP2K2, MAP2K3, MAP2K4, MAP2K7, MAP3K2, MAP7, MAPK1, MAPK13, MAPK14, MAPK3, MAPK8, MAPKAPK2, MARK1, MARK2, MARK3, MAST2, MATR3, MCM2, MDN1, MED12, MED12L, MED16,
MED4, MELK, MIS12, MOB1B, MON2, MOSPD2, MPP2, MRAS, MRE11, MSH2, MSH6, MTA2, MTA3, MTHFD1L, MTMR12, MTOR, MTREX, MVB12A, MVP, MYBBP1A, MYH9, MYO15B, MYO6, MYOF, MYOG,
NAAA, NACC1, NADK, NAGLU, NAPA, NAPG, NAT10, NAV1, NBN, NCAPD2, NCAPG, NCAPH, NCKAP1, NCKIPSD, NCOR1, NCSTN, NDC80, NEDD1, NEK6, NEK9, NELFA, NELFB, NELFCD, NEU1, NF2,
NFKB2, NIBAN2, NIPBL, NKIRAS2, NONO, NPM1, NRAS, NRF1, NRG1, NSF, NSFL1C, NSL1, NSUN5, NUDC, NUDT21, NUF2, NUP107, NUP155, NUP93, ORC2, ORC3, OSBP, OSBPL11, OSBPL3, OSBPL8,
OXSR1, PACSIN2, PAK4, PARP1, PARP8, PARVA, PARVB, PCBP1, PCBP2, PCNT, PCTP, PCYOX1, PDCD4, PDLIM7, PDS5A, PDS5B, PDZD8, PELO, PFKFB2, PFKM, PFKP, PGAM5, PHGDH, PHLDA2, PHLDA3,
PHLDB2, PI4KB, PICALM, PICK1, PIK3C2A, PIK3R1, PIK3R4, PITPNA, PITPNM1, PIWIL1, PIWIL2, PKN2, PKP2, PLA2G4A, PLEC, PLEK2, PLEKHA1, PLEKHA5, PLEKHA7, PLEKHF2, PLIN3, PLK1, PLRG1, PMF1, PML,
PNN, POLD1, POLR1C, POLR2A, POLR3D, POLR3E, PPFIA1, PPFIBP1, PPM1B, PPM1D, PPM1H, PPP1CA, PPP2R1A, PPP2R1B, PPP2R2A, PPP2R5D, PPT1, PRCC, PRKAA1, PRKAB1, PRKACA, PRKAG1, PRKAR2A, PRKCA, PRKCB,
PRKCD, PRKCE, PRKCG, PRKCH, PRKCI, PRKCQ, PRKCZ, PRKD1, PRKD2, PRKD3, PRKDC, PRP4K, PRPF19, PRPF3, PRPF6, PRPF8, PSAP, PSEN1, PSMC1, PSMC2, PSMC3, PSMC4, PSMC5, PSMC6, PSMD1,
PSMD11, PSMD12, PSMD13, PSMD2, PSMD3, PSTPIP2, PTBP1, PTBP2, PTBP3, PTK2, PTK2B, PTP4A1, PTPN1, PTPN13, PTPN14, PTPN6, PTPN9, PUM1, R3HDM1, R3HDM2, RAB11FIP1, RAB11FIP2, RAB13, RAB18, RAB1A,
RAB1B, RAB20, RAB21, RAB25, RAB2A, RAB35, RAB3GAP2, RAB43, RAB5A, RAB5B, RAB7A, RAB8A, RAB9A, RABL2A, RAC1, RACGAP1, RAD18, RAD50, RAF1, RALA, RALB, RALGPS2, RALY, RANBP1, RANBP2,
RANGAP1, RAP1A, RAP1GDS1, RAP2B, RAPGEF6, RASAL2, RAVER1, RB1, RBBP4, RBBP5, RBBP7, RBM17, RBM39, RBM4, RBM45, RBM7, RBMX, RBX1, RCOR1, REEP4, REPS1, RFC2, RFC3, RFC4, RFC5,
RFX1, RFX5, RHEB, RHOA, RHOF, RHOG, RHOT1, RHOT2, RIC8A, RICTOR, RIF1, RIN1, RINT1, RMND1, RNF130, RNF17, RNF32-DT, ROCK1, ROCK2, RPL13, RPL22, RPL24, RPL31, RPLP0, RPS13,
RPS6KA1, RPS6KA3, RPS6KA4, RPS6KA5, RPS6KB2, RPTOR, RRAS, RRAS2, RSU1, RTCB, RTKN, RUFY1, RUVBL1, RUVBL2, RXRB, SACK1B, SACM1L, SAMD4A, SAMD4B, SAMHD1, SART1, SCAF8, SCAMP1, SCAMP2, SCAMP3,
SCAMP4, SCARB2, SCFD2, SCRIB, SCYL1, SCYL2, SDC2, SDC3, SDF4, SEC22B, SEC23A, SEC24C, SEC31A, SEC61A1, SEC61B, SEC61G, SEH1L, SEL1L, SELENBP1, SENP3, SEPTIN10, SEPTIN11, SEPTIN2, SEPTIN7, SEPTIN8,
SEPTIN9, SETX, SF3A1, SF3A2, SF3A3, SF3B1, SF3B2, SF3B3, SFI1, SFPQ, SFT2D2, SGK3, SH2D3A, SH3BP1, SH3GL2, SH3GLB1, SH3GLB2, SH3PXD2A, SH3RF1, SH3RF3, SHC1, SHD, SHKBP1, SHROOM3, SIGMAR1,
SIN3A, SIPA1L3, SIRT7, SKP1, SLC30A9, SMAD2, SMAD3, SMAD4, SMARCA4, SMARCA5, SMARCAD1, SMARCB1, SMARCC1, SMARCC2, SMARCD1, SMARCE1, SMC1A, SMC2, SMC3, SMC4, SMCHD1, SMN2, SNAP23, SNAP29, SNAPC4,
SNAPIN, SNF8, SNRNP200, SNRNP40, SNRNP70, SNRPA, SNRPA1, SNRPD1, SNRPD3, SNRPE, SNTB2, SNW1, SNX1, SNX12, SNX13, SNX14, SNX15, SNX17, SNX2, SNX27, SNX3, SNX4, SNX5, SNX6, SNX7,
SNX8, SNX9, SORBS1, SORBS2, SP1, SPC25, SPEN, SPTAN1, SPTBN1, SREK1, SRGAP2, SRP54, SRP68, SRP72, SRRM1, SRSF1, SRSF4, SRSF7, SSUH2, STAB1, STAG2, STAM, STARD7, STAT1, STAT3,
STAT5A, STAT5B, STAT6, STEAP3, STK24, STK3, STK38, STK39, STOML2, STX12, STX17, STX18, STX3, STX4, STX5, STX7, STXBP2, STXBP3, SUGT1, SUMO1, SUPT16H, SYK, SYMPK, SYNJ2BP, TAB2,
TAF15, TAF5L, TAGLN2, TANC2, TAOK1, TAOK3, TAP1, TAP2, TARDBP, TBC1D1, TBC1D10B, TBC1D15, TBC1D17, TBC1D22A, TBC1D22B, TBC1D4, TBC1D5, TBC1D9B, TBL1XR1, TBPL1, TCP1, TELO2, TGFBRAP1, THAP1, THRAP3,
TIAL1, TIRAP, TJP2, TLN1, TLN2, TLR4, TM9SF1, TMED1, TMOD3, TMPO, TNFAIP2, TNFAIP8, TNK1, TNPO1, TP53BP2, TPD52L1, TPR, TPX2, TRAP1, TRAPPC3, TRAPPC4, TRAPPC5, TRIM21, TRIM28, TRIM32,
TRIP13, TRMT1L, TRRAP, TRUB1, TSC1, TSC2, TSG101, TTC19, TTC28, TTI1, TUBA1C, TUBA4A, TUBB, TUBB4B, TUBG1, TUBGCP2, TUBGCP3, TUBGCP4, TWF1, TXLNA, U2AF1, U2AF2, U2SURP, UBA5, UBC,
UBE2M, UBE2N, UBE2S, UBL4A, UBN1, UBR1, UBR2, UCHL5, UMPS, UNC45A, UNC93B1, UPF1, UPF2, URGCP, USE1, USO1, USP10, USP24, USP39, USP54, USP8, USP9X, VAC14, VAMP3, VAPA,
VAPB, VASP, VCP, VIM, VIPAS39, VPS11, VPS16, VPS18, VPS25, VPS26A, VPS28, VPS29, VPS33A, VPS33B, VPS35, VPS36, VPS37B, VPS39, VPS45, VPS51, VPS52, VRK1, VTA1, WASH2P, WASHC4,
WASHC5, WDFY1, WDFY3, WDR18, WDR33, WLS, WNK1, WRNIP1, XPO4, XPO5, XPO7, XPOT, XRN2, YEATS4, YIF1A, YKT6, YLPM1, YWHAB, YWHAE, YWHAG, YWHAH, YWHAQ, YWHAZ, ZBTB7C, ZC3HC1,
ZCCHC8, ZFP36L2, ZFPL1, ZNF638, ZW10, ZWILCH
